ubiquitin-like ligase-substrate adaptor activity
Bos taurus, Gene Ontology annotations

The binding activity of a molecule that brings together a ubiquitin-like ligase (including ubiquitin ligase and UFM1 ligase) and its substrate. Usually mediated by F-box BTB/POZ domain proteins.

Identifier: GO:1990756
Synonyms: protein binding, bridging involved in substrate recognition for ubiquitination; ubiquitin ligase substrate adaptor
Parent terms: is a enzyme-substrate adaptor activity
Aspect: molecular function
Evidence codes: IBA biological aspect of ancestor; IEA electronic annotation; ISS sequence or structural similarity

Genes annotated directly (8):
- FBXW7 (F-box and WD repeat domain containing 7): enables, ISS; IBA; IEA
- SPSB1 (splA/ryanodine receptor domain and SOCS box containing 1): enables, IBA; IEA; ISS
- FEM1A (fem-1 homolog A): enables, ISS; IBA; IEA
- KLHL3 (kelch like family member 3): enables, ISS; IBA
- SPSB3 (splA/ryanodine receptor domain and SOCS box containing 3): enables, ISS; IBA
- ERCC8 (ERCC excision repair 8, CSA ubiquitin ligase complex subunit): enables, ISS; IBA
- FEM1C (fem-1 homolog C): enables, ISS; IBA; IEA
- FBXO9 (F-box protein 9): enables, IEA; IBA

Genes annotated directly: enables, IBA (40):
ASB1 ASB14 CCIN CRBN DET1 ENC1 FBXL12 FBXL17 FBXL18 FBXL21 FBXL22 FBXL6 FBXL8 FBXO10 FBXO48 IVNS1ABP KBTBD12 KBTBD6 KLHL10 KLHL11 KLHL12 KLHL13 KLHL17 KLHL20 KLHL21
KLHL23 KLHL24 KLHL25 KLHL27 KLHL29 KLHL30 KLHL32 KLHL36 KLHL38 KLHL4 KLHL6 KLHL9 LOC100299783 LOC517884 LRRC75A

Genes annotated directly: enables, IEA (34):
AMBRA1 ARMC5 ARRDC1 AXIN1 BTRC CDC20 DCAF1 DCAF13 FBXL4 FBXO11 FBXO28 FBXO4 FBXO44 FBXO46 FBXW8 FEM1B FZR1 KCTD10 KCTD13 KCTD17 KLHDC1 KLHL15 LRRC58 PAQR3 PEF1
SEL1L SKP2 SMAD7 SOCS7 TNFAIP1 TRIM55 TRPC4AP UBR4 WDR77

Genes annotated directly: enables, IBA; IEA (11):
APPBP2, ARRDC4, ASB7, CDK5RAP3, FBXO38, FBXO42, FBXO45, KLHL2, RAB40B, SH3BGRL, SPSB4

Genes annotated directly: enables, ISS; IEA (6):
DCAF12, FBXL2, FBXO3, KLHDC10, KLHDC2, PCMTD1

Genes annotated directly: enables, ISS (4):
ASB11, SOCS2, KLHDC3, ZSWIM8
